# epithelium development

Organism: Canis lupus familiaris
Source: Gene Ontology annotations
Aspect: biological process
Further genes annotated only to more specific terms: 394
Evidence codes: IBA biological aspect of ancestor; IEA electronic annotation

The process whose specific outcome is the progression of an epithelium over time, from its formation to the mature structure. An epithelium is a tissue that covers the internal or external surfaces of an anatomical structure.

Genes annotated directly (1):
- SPINT1 (serine peptidase inhibitor, Kunitz type 1): involved in, IBA; IEA

Genes annotated directly: involved in, IEA (11):
FAT4, DCHS2, DLL4, CDHR2, MANSC4, FOXJ1, LRP2, ASCL4, ASCL5, PDX1, LHX1

Identifier: GO:0060429
Parent terms: is a tissue development; is a animal gross anatomical part developmental process
Child terms with annotated genes: morphogenesis of an epithelium (146); endothelium development (44); retinal pigment epithelium development (4); neural tube development (28); epithelial cell differentiation (249); embryonic heart tube development (28); oviduct epithelium development (1); pericardium development (8); lung epithelium development (6); somite development (19); mammary gland epithelium development (10); renal tubule development (30); otic vesicle development (1); kidney epithelium development (52); ureter urothelium development (1); skin epidermis development (39)
